ARL15 (Homo sapiens): relations recorded in curated interaction databases

ARL15 interacts with ADCY9 (BioGRID) [PMID 35844135]; ADD1 (BioGRID) [PMID 35844135]; ADD3 (BioGRID) [PMID 35844135]; ADGRL2 (BioGRID) [PMID 35844135]; AFDN (BioGRID) [PMID 35844135]; AGPAT3 (IntAct/BioGRID) [PMID 27173435]; AHNAK (BioGRID) [PMID 35844135]; AKAP12 (BioGRID) [PMID 35844135]; ANKS6 (BioGRID) [PMID 35844135]; APBA1 (BioGRID) [PMID 33961781]; ARHGAP1 (BioGRID) [PMID 35844135]; ATP7A (BioGRID) [PMID 35844135]; B4GALT3 (IntAct/BioGRID/HPRD) [PMID 16169070]; BAIAP2 (BioGRID) [PMID 35844135]; CALML3 (BioGRID) [PMID 33961781]; CCDC8 (BioGRID) [PMID 35844135]; CCDC90B (IntAct/BioGRID/HPRD) [PMID 16169070]; CD160 (BioGRID) [PMID 33961781]; CD99 (BioGRID) [PMID 35844135]; CDC42BPA (BioGRID) [PMID 35844135]; CDC42EP1 (BioGRID) [PMID 35844135]; CDC42EP3 (BioGRID) [PMID 35844135]; CDCA3 (BioGRID) [PMID 35844135]; CFTR (IntAct) [PMID 36012204]; CLINT1 (BioGRID) [PMID 35844135].
ARL15 interacts with CNNM1 (IntAct/BioGRID) [PMID 28514442, 33961781]; CNNM2 (IntAct/BioGRID) [PMID 28514442, 33961781]; CNNM3 (BioGRID) [PMID 33961781, 35844135]; CNNM4 (IntAct/BioGRID) [PMID 28514442, 33961781]; CRMP1 (IntAct/BioGRID/HPRD) [PMID 16169070]; CTBP2 (BioGRID) [PMID 30585266]; CTDSP2 (BioGRID) [PMID 35844135]; DSG2 (BioGRID) [PMID 35844135]; EFNB2 (BioGRID) [PMID 35844135]; EPB41L2 (BioGRID) [PMID 35844135]; EPB41L3 (BioGRID) [PMID 35844135]; EPB41L5 (BioGRID) [PMID 35844135]; ERBB2 (BioGRID) [PMID 33961781]; ERBIN (BioGRID) [PMID 35844135]; FAM83B (BioGRID) [PMID 35844135]; FBXO10 (IntAct/BioGRID) [PMID 28514442, 33961781]; FERMT2 (BioGRID) [PMID 35844135]; FLVCR1 (BioGRID) [PMID 35844135]; FUNDC2 (IntAct/BioGRID/HPRD) [PMID 16169070]; GAPDH (IntAct/BioGRID/HPRD) [PMID 16169070]; GHITM (BioGRID) [PMID 33961781]; GOLGA4 (BioGRID) [PMID 35844135]; GOLGA5 (BioGRID) [PMID 35844135]; GPRIN1 (BioGRID) [PMID 35844135]; GRIPAP1 (IntAct/BioGRID/HPRD) [PMID 16169070].
ARL15 interacts with HCST (BioGRID) [PMID 33961781]; HNRNPL (BioGRID) [PMID 28611215]; IREB2 (IntAct/BioGRID) [PMID 28514442, 33961781]; ITGB1 (BioGRID) [PMID 35844135]; JAK1 (BioGRID) [PMID 33961781]; LONRF2 (IntAct/BioGRID) [PMID 28514442, 33961781]; MARCKS (BioGRID) [PMID 35844135]; MARCKSL1 (BioGRID) [PMID 35844135]; MCAM (BioGRID) [PMID 35844135]; MEOX2 (BioGRID) [PMID 32296183]; METTL9 (IntAct/BioGRID) [PMID 27173435]; MINK1 (BioGRID) [PMID 35844135]; MPZL1 (BioGRID) [PMID 35844135]; NAB2 (BioGRID) [PMID 33961781]; NCLN (IntAct/BioGRID) [PMID 27173435]; NECTIN2 (BioGRID) [PMID 35844135]; NHERF1 (BioGRID) [PMID 33961781]; NOMO1 (IntAct/BioGRID) [PMID 27173435]; OCLN (BioGRID) [PMID 35844135]; OXSR1 (BioGRID) [PMID 33961781]; PCDH7 (BioGRID) [PMID 35844135]; PDE6D (IntAct/BioGRID/HPRD) [PMID 16169070, 32296183]; PHACTR4 (BioGRID) [PMID 35844135]; PICK1 (BioGRID) [PMID 33961781]; PLCD3 (BioGRID) [PMID 33961781].
ARL15 interacts with PLEKHA4 (BioGRID) [PMID 31091453]; PPFIBP1 (BioGRID) [PMID 35844135]; PTN (IntAct/BioGRID/HPRD) [PMID 16169070]; PTP4A1 (BioGRID) [PMID 33961781]; PTPN13 (BioGRID) [PMID 35844135]; RPL8 (IntAct/BioGRID/HPRD) [PMID 16169070]; RPL9 (IntAct) [PMID 16169070]; RPL9P7 (IntAct) [PMID 16169070]; RPL9P8 (IntAct) [PMID 16169070]; RTEL1 (IntAct/BioGRID) [PMID 28514442]; S100A2 (BioGRID) [PMID 33961781]; SCAMP1 (BioGRID) [PMID 35844135]; SERINC1 (IntAct/BioGRID) [PMID 27173435]; SLC1A5 (BioGRID) [PMID 35844135]; SLC25A20 (IntAct/BioGRID) [PMID 28514442, 33961781]; SLC30A1 (BioGRID) [PMID 35844135]; SLC37A3 (IntAct/BioGRID) [PMID 28514442, 33961781]; SLC38A1 (BioGRID) [PMID 35844135]; SLC39A7 (BioGRID) [PMID 33961781]; SLC3A2 (BioGRID) [PMID 35844135]; SNAP23 (BioGRID) [PMID 35844135]; SNX3 (BioGRID) [PMID 35844135]; SYTL4 (BioGRID) [PMID 35844135]; TENM3 (BioGRID) [PMID 35844135]; TFG (IntAct/BioGRID/HPRD) [PMID 16169070].
ARL15 interacts with TMEM120A (IntAct/BioGRID) [PMID 27173435]; TMEM120B (IntAct/BioGRID) [PMID 27173435]; TRPM7 (IntAct/BioGRID) [PMID 28514442, 33961781, 35844135]; TRPV2 (IntAct) [PMID 29719613]; TUBA1C (BioGRID) [PMID 35844135]; TUBB2A (IntAct/BioGRID) [PMID 16169070]; TYW1B (IntAct/BioGRID) [PMID 28514442, 33961781]; UBE2K (IntAct/BioGRID) [PMID 28514442, 33961781]; UBR1 (IntAct/BioGRID/HPRD) [PMID 16169070]; UNC119 (IntAct/BioGRID/HPRD) [PMID 16169070, 32296183]; WDR20 (BioGRID) [PMID 35844135]; ZDHHC11 (BioGRID) [PMID 33961781]; ZDHHC5 (BioGRID) [PMID 35844135]; ZNF333 (IntAct/BioGRID) [PMID 28514442].